Organism: Mus musculus
Source: Gene Ontology annotations
Aspect: cellular component
Evidence codes: IBA biological aspect of ancestor; IDA direct assay; IEA electronic annotation; ISO sequence orthology; ISS sequence or structural similarity

Genes annotated directly (11):
- Dcdc2a (doublecortin domain containing 2a): is active in, IBA | located in, ISS; IEA; ISO
- Strc (stereocilin): is active in, IBA | located in, IDA PMID:21165971; IEA
- Grxcr1 (glutaredoxin, cysteine rich 1): is active in, IBA | located in, IDA PMID:20137774; IEA
- Rac1 (Rac family small GTPase 1): located in, IDA (part of cochlear inner hair cell; part of cochlea) PMID:23533177
- Rsph9 (radial spoke head 9 homolog (Chlamydomonas)): located in, IEA
- Cdc14a (CDC14 cell division cycle 14A): located in, IDA PMID:29293958; IEA
- Tiam1 (T cell lymphoma invasion and metastasis 1): located in, IDA (part of cochlear inner hair cell; part of cochlea) PMID:23533177
- Cdh23 (cadherin related 23 (otocadherin)): located in, IDA (part of auditory hair cell; part of cochlea) PMID:15882574
- Elmod3 (ELMO/CED-12 domain containing 3): located in, IEA
- Kncn (kinocilin): is active in, IDA PMID:30254566; IBA | located in, IDA (part of auditory hair cell) PMID:15855039; IDA (part of auditory hair cell) PMID:20510926
- Ift88 (intraflagellar transport 88): located in, IDA (part of organ of Corti) PMID:18066062

Further genes annotated to more specific terms (2):
- Mkks (McKusick-Kaufman syndrome)
- Ift20 (intraflagellar transport 20)

GO term: kinocilium
A nonmotile primary cilium that is found at the apical surface of auditory receptor cells. The kinocilium is surrounded by actin-based stereocilia.
Identifier: GO:0060091
Parent terms: is a neuron projection; is a 9+2 non-motile cilium; part of stereocilium bundle; part of organelle
Child terms with annotated genes: kinociliary basal body (3)
